Organism: Homo sapiens
Source: Enrichr library Rummagene signatures
Set type: gene sets mined from supplementary tables of open-access papers
Resource: https://rummagene.com/

Labelled up (49):
RIMKLA PFKP NEXN FRMD6 SLC7A11 MLPH COL4A2 HBEGF ETS1 STX11 WWTR1 ROR1 RND3 SOCS3 AXL CAV1 BCAR3 EIF2S2 FADS3 RGS20 PEAR1 NTN4 KRT81 CATSPER1 JAK1
BATF3 MTHFD1L FGF2 HTR1D NPR3 COLGALT2 TUBE1 NFE2L3 SPRYD7 ASNS CLIP1 TUFT1 ITGA10 ANXA1 LAMP3 RAI14 HAPLN3 PHGDH PLAUR DAW1 MTHFD2 EIF4EBP1 CLIP4 NEBL

Gene list: PMC8649869-EMMM-13-e14351-s003.xlsx-Down siY T Up Srf-resistant-Unnamed 1
Study: PMC8649869
